microtubule nucleation by spindle pole body
Nakaseomyces glabratus CBS 138, Gene Ontology annotations

The 'de novo' formation of a microtubule, mediated by the spindle pole body.

Identifier: GO:0051417
Synonyms: microtubule nucleation by SPB; SPB-mediated microtubule nucleation; spindle pole body-mediated microtubule nucleation
Parent terms: is a microtubule nucleation by microtubule organizing center
Aspect: biological process
Evidence codes: IEA electronic annotation

Genes annotated directly (1):
- CAGL0M07898g: acts upstream of or within, IEA
